Set: PMC4681992-supp Btv529 Supplementary Tables.xlsx-Table S3-AAK1 AAK1
Species: Homo sapiens
Database: Enrichr library Rummagene kinases
Study: PMC4681992
Set type: gene sets mined from supplementary tables of open-access papers
Resource: https://rummagene.com/

Genes (490):
FER, LYN, ERBB3, MAK, NEK3, KSR1, DAPK3, ULK1, RIOK2, RIOK3, HIPK4, IRAK2, MAP2K7, EPHB2, MOS, BMPR1B, MAP2K6, CAMK1D, MAP2K5, PRKACA, MAP3K21, STK17B, ROR1, CLK3, EIF2AK2,
MYO3B, KSR2, MLKL, LMTK3, NEK4, PDPK2P, ACVR2B, RIPK3, PLK4, CDK18, MATK, NEK11, EPHA5, NEK7, ANKK1, CDK9, SIK3, DYRK2, PRP4K, MAST2, SIK2, MST1R, CSF1R, NTRK2, HSPB8,
IGF1R, CDK17, CSNK1G2, PRKG1, DDR2, CDK15, CSK, TWF1, MET, CDK7, TAF1L, PRKD3, MAPK9, PRKCG, MAPKAPK5, FASTK, CDK2, MAP2K2, MAP3K2, PDK2, TGFBR1, STK32B, PRKAA1, HIPK1, SRPK3,
TRIM28, CAMK2G, HIPK3, SYK, STK35, FLT1, PRKAA2, HUNK, PAK6, ITK, PINK1, MAPK10, MAP3K1, MASTL, PTK2B, PRKCE, C8orf44-SGK3, MYLK2, ACVRL1, COQ8A, PIM2, MAPK4, GRK6, BRSK1, CDC7,
MAP3K8, DSTYK, CDC42BPA, PIM1, ACVR1C, DAPK1, TTN, NEK10, PBK, KDR, ILK, GRK5, TNIK, CSNK1G1, STYK1, RET, BLK, MKNK2, CSNK1D, PIK3R4, MAPK3, TLK2, ROCK1, MAPK13, MAP3K7,
SRPK2, ZAP70, CSNK1G3, TAOK3, CLK2, GRK2, RNASEL, EPHA4, DYRK1B, ARAF, CAMKK2, MELK, EPHB4, MAP3K9, BRD4, BUB1B-PAK6, PDK1, MAP2K4, CDK6, IRAK1, TRPM6, LMTK1, FGFR2, RPS6KA2, ADCK2,
PKN2, MYO3A, SCYL1, CDKL4, RAF1, MARK1, CLK1, PLK2, TTBK2, GUCY2F, CDC42BPG, PTK7, RPS6KB1, NLK, TYRO3, WNK3, PRKG2, TPTEP2-CSNK1E, CASK, MAP3K20, MAPK12, WHR1, EIF2AK1, LIMK2, PRKD2,
NUAK2, RIPK1, NTRK3, RPS6KA4, PLK1, MARK4, INSR, SGK1, CDK10, EPHA10, ERN1, CSNK1E, CAMK1, DCLK1, PRKDC, BMX, BMP2K, RPS6KL1, MAP3K4, FGR, SRMS, ERBB4, RPS6KA6, SBK1, FLT4,
TRIB3, CAMK2B, PTK2, ABL1, FES, PRKY, SCYL3, ABL2, STK38, STK11, STK3, YES1, FRK, PAK3, TAF1, NRBP1, MAPK8, CHEK1, STK39, CSNK2A3, SPEG, BRSK2, MAPK7, PKN1, MYLK,
BCR, CDKL5, ROS1, PDGFRB, MYLK4, CDK3, CSNK1A1, PSKH1, WNK2, CAMK1G, GUCY2C, NPR2, TEC, DYRK4, STK33, TTK, HASPIN, MAP4K1, HCK, NRBP2, CDK4, TNK2, OSR1, BRAF, WEE1,
CSNK2A2, AKT1, SGK2, LRRK2, ACVR1B, RIPK4, PDPK1, IRAK3, MAP2K1, PHKG1, PRKX, RPS6KA1, MAPK15, EIF2AK4, PKMYT1, MAP4K4, MAP3K11, STK26, RPS6KB2, IKBKB, CDKL1, MAPK6, STK36, GAK, AURKB,
SGK3, MARK3, PIM3, PRKCD, MERTK, ALK, BTK, PRKACB, ROCK2, MTOR, SLK, LATS1, FGFR4, EPHA7, BMPR2, TYK2, STK32C, EPHB6, EPHA2, IKBKE, DYRK3, TBCK, KIT, EIF2AK3, PDK3,
STK32A, NEK1, PRKCA, ACVR1, CLK4, MAP4K3, BMPR1A, RIPK2, LTK, DAPK2, NEK5, SCYL2, BRD2, BRDT, CAMK2D, SRC, TNK1, ATM, PXK, NPR1, STK4, NEK2, EPHB3, MINK1, TLK1,
ADCK1, MAP3K13, CDK16, PRKCH, TSSK3, DYRK1A, TRIB1, LATS2, PRKCQ, HIPK2, RPS6KA3, ALPK2, CDK11A, CDKL3, CAMK4, MAPKAPK2, STK40, NTRK1, EPHA3, TIE1, DDR1, TAOK1, EPHA1, ULK4, STK25,
BUB1B, AKT2, MAPK11, PRKD1, MAP3K5, PHKG2, PASK, CHEK2, ROR2, ULK3, BUB1, ALPK3, TP53RK, PAK5, BRD3, RPS6KC1, VRK1, DCLK3, ACVR2A, JAK3, CDK13, FLT3, TTBK1, MAP4K5, OBSCN,
EGFR, CDK12, MAPKAPK3, DMPK, AKT3, DCLK2, MAP3K12, TESK2, ULK2, STK38L, TSSK6, GRK4, MAST4, VRK2, BCKDK, TRIM24, AURKC, JAK1, ATR, TRRAP, ERN2, TXK, TRIO, CAMK2A, WNK1,
WNK4, MAST1, EPHA8, MARK2, FYN, INSRR, COQ8B, RIOK1, GUCY2D, ERBB2, GSK3B, TWF2, CHUK, MAP4K2, TRIM33, GRK3, TEX14, EEF2K, GSK3A, CDK11B, TSSK4, TSSK2, RPS6KA5, PNCK, CAMKK1,
EPHB1, RYK, AURKA, STK31, PDK4, CDK20, IRAK4, STK10, CDK5, CILK1, MAP3K10, MUSK, JAK2, AXL, PLK3, PAK4, MAP3K3, STK24, NEK9, FGFR3, PDGFRA, PRKCI, MAST3, TESK1, PRKCZ,
PAK1, SRPK1, FGFR1, NEK6, TEK, MAPK14, PTK6, TRPM7, MYLK3, TGFBR2, CDKL2, GRK1, PAK2, SMG1, MAP2K3, LCK, EPHA6, STRADB, TBK1, MAP3K14, CDK8, MAP3K6, SNRK, LIMK1, LMTK2,
PRKCB, NUAK1, VRK3, NEK8, MKNK1, CDK14, CDC42BPB, MAPK1, AMHR2, STK16, CIT, ADCK5, CSNK2A1, TRIB2, UHMK1
